Set: iaps
Species: Homo sapiens
Database: Harmonizome dataset GeneRIF Biological Term Annotations
Set type: biological term
Association: gene-biological term associations from literature-supported statements describing functions of genes
Measurement: association by literature curation

Genes (13):
- CASP3 (caspase 3)
- BIRC2 (baculoviral IAP repeat containing 2)
- RHOA (ras homolog family member A)
- BIRC3 (baculoviral IAP repeat containing 3)
- XIAP (X-linked inhibitor of apoptosis)
- BCL2L1 (BCL2 like 1)
- TNF (tumor necrosis factor)
- DIABLO (diablo IAP-binding mitochondrial protein)
- HTRA2 (HtrA serine peptidase 2)
- ENDOG (endonuclease G)
- VGLL4 (vestigial like family member 4)
- CD47 (CD47 molecule)
- SEPTIN4 (septin 4)
